Disease: autosomal dominant intellectual developmental disorder 75
Species: Danio rerio
Database: Alliance of Genome Resources disease annotations
Description: An autosomal dominant intellectual developmental disorder that has material basis in heterozygous mutation in the DHX9 gene on chromosome 1q25.
Identifier: DOID:0061048
Synonyms: DHX9-RELATED DISORDER; MRD75
Parent terms: is a autosomal dominant intellectual developmental disorder
Evidence codes: IEA electronic annotation

Associated genes (1):
- dhx9 (DExH-box helicase 9): implicated via orthology, IEA based on DHX9 (Hsa)
